# Camptodactyly of toe

Organism: Homo sapiens
Source: DisGeNET, all sources
Class: Anatomical Abnormality

Score 0.1 to 0.3 (9):
- CHRNG (cholinergic receptor nicotinic gamma subunit)
- FBN2 (fibrillin 2)
- FGFR3 (fibroblast growth factor receptor 3)
- FHL1 (four and a half LIM domains 1)
- FLNA (filamin A)
- MMP2 (matrix metallopeptidase 2)
- PIEZO2 (piezo type mechanosensitive ion channel component 2)
- PHF6 (PHD finger protein 6)
- SCARF2 (scavenger receptor class F member 2)

UMLS: C4021774
